Rhizopus delemar RA 99-880: curated Gene Ontology annotations
Source: UniProt-GOA
Evidence codes: EXP inferred from experiment; IC inferred by curator; IDA direct assay; IMP mutant phenotype; ISS sequence or structural similarity

adhesion of symbiont to host endothelial cell (biological process, GO:0044652)
- CotH3 (Invasin CotH3): involved in, IDA PMID:24355926
- CotH2 (Invasin CotH2): involved in, IDA PMID:24355926

adhesion of symbiont to host epithelial cell (biological process, GO:0044651)
- CotH7 (Invasin CotH7): involved in, IDA PMID:32487760
- CotH3: involved in, IDA PMID:32487760

depurination (biological process, GO:0045007)
- RLT1 (Mucoricin): involved in, IDA PMID:33462434

glucosylceramide catabolic process (biological process, GO:0006680)
- ERC1 (Glucosylceramidase): involved in, IDA PMID:22072709

metabolic compound salvage (biological process, GO:0043094)
- ERC1: involved in, ISS PMID:22072709

symbiont entry into host (biological process, GO:0044409)
- CotH7: involved in, IDA PMID:32487760
- CotH3: involved in, IDA PMID:32487760; involved in, IMP PMID:24355926
- CotH2: involved in, IMP PMID:24355926

symbiont-mediated perturbation of host translation (biological process, GO:0019057)
- RLT1: involved in, IC PMID:33462434

chitin synthase activity (molecular function, GO:0004100)
- CHS1 (Chitin synthase 1): enables, EXP PMID:27777036

galacturan 1,4-alpha-galacturonidase activity (molecular function, GO:0047911)
- rpg16 (Exopolygalacturonase rpg16): enables, EXP PMID:18935968; enables, EXP PMID:21161225
- rpg15 (Exopolygalacturonase rpg15): enables, EXP PMID:21161225; enables, EXP PMID:18935968
- rpg14 (Exopolygalacturonase rpg14): enables, EXP PMID:18935968; enables, EXP PMID:21161225
- rpg13 (Exopolygalacturonase rpg13): enables, EXP PMID:21161225; enables, EXP PMID:18935968

glucan 1,4-alpha-glucosidase activity (molecular function, GO:0004339)
- amyD (Glucoamylase amyD): enables, EXP PMID:17503147

glucosylceramidase activity (molecular function, GO:0004348)
- ERC1: enables, IDA PMID:22072709

host cell surface receptor binding (molecular function, GO:0046789)
- CotH7: enables, IDA (has input UniProtKB:P05556; part of symbiont entry into host) PMID:32487760
- CotH3: enables, IDA (has input UniProtKB:P11021) PMID:32487760; enables, IDA (has input UniProtKB:P11021; part of symbiont entry into host) PMID:24355926
- CotH2: enables, IDA (has input UniProtKB:P11021; part of symbiont entry into host) PMID:24355926

peptidyl-prolyl cis-trans isomerase activity (molecular function, GO:0003755)
- FKBP4 (FK506-binding protein 4): enables, ISS

rRNA N-glycosylase activity (molecular function, GO:0030598)
- RLT1: enables, IDA (part of symbiont-mediated perturbation of host translation) PMID:33462434

toxin activity (molecular function, GO:0090729)
- RLT1: enables, IDA PMID:33462434

ubiquitin protein ligase activity (molecular function, GO:0061630)
- cyp14 (Peptidyl-prolyl cis-trans isomerase-like 2): enables, ISS

extracellular region (cellular component, GO:0005576)
- RLT1: located in, IDA PMID:33462434

nucleus (cellular component, GO:0005634)
- FKBP4: located in, ISS
- cyp14: located in, ISS

plasma membrane (cellular component, GO:0005886)
- CotH3: located in, EXP PMID:24355926
- AQP1 (Aquaporin-1): located in, EXP PMID:26959825
- CotH2: located in, EXP PMID:24355926
- AQP2 (Aquaporin-2): located in, EXP PMID:26959825
- CotH1 (Spore coat protein homolog 1): located in, EXP PMID:24355926
